Set: ttr
Organism: Homo sapiens
Source: Harmonizome dataset GeneRIF Biological Term Annotations
Set type: biological term
Association: gene-biological term associations from literature-supported statements describing functions of genes
Measurement: association by literature curation
transthyretin. This gene encodes transthyretin, one of the three prealbumins including alpha-1-antitrypsin, transthyretin and orosomucoid. Transthyretin is a carrier protein; it transports thyroid hormones in the plasma and cerebrospinal fluid, and also transports retinol (vitamin A) in the plasma. The protein consists of a tetramer of identical subunits. More than 80 different mutations in this gene have been reported; most mutations are related to amyloid deposition, affecting predominantly peripheral nerve and/or the heart, and a small portion of the gene mutations is non-amyloidogenic. The diseases caused by mutations include amyloidotic polyneuropathy, euthyroid hyperthyroxinaemia, amyloidotic vitreous opacities, cardiomyopathy, oculoleptomeningeal amyloidosis, meningocerebrovascular amyloidosis, carpal tunnel syndrome, etc. [provided by RefSeq, Jan 2009] (NCBI Entrez Gene Database, 7276)

Genes (29):
- C1QC (complement C1q C chain)
- MMEL1 (membrane metalloendopeptidase like 1)
- PLG (plasminogen)
- CLU (clusterin)
- APP (amyloid beta precursor protein)
- NR1H3 (nuclear receptor subfamily 1 group H member 3)
- CCNG1 (cyclin G1)
- LRP1 (LDL receptor related protein 1)
- ECE1 (endothelin converting enzyme 1)
- MMP3 (matrix metallopeptidase 3)
- SCN1A (sodium voltage-gated channel alpha subunit 1)
- MIR122 (microRNA 122)
- EPO (erythropoietin)
- CCL17 (C-C motif chemokine ligand 17)
- C1QA (complement C1q A chain)
- TTR (transthyretin)
- CFTR (CF transmembrane conductance regulator)
- C4B (complement C4B (Chido/Rodgers blood group))
- HAMP (hepcidin antimicrobial peptide)
- NR1H2 (nuclear receptor subfamily 1 group H member 2)
- HSPA5 (heat shock protein family A (Hsp70) member 5)
- RBP4 (retinol binding protein 4)
- STRA6 (signaling receptor and transporter of retinol STRA6)
- MMP9 (matrix metallopeptidase 9)
- ECE2 (endothelin converting enzyme 2)
- STT3B (STT3 oligosaccharyltransferase complex catalytic subunit B)
- PLAT (plasminogen activator, tissue type)
- IGF1 (insulin like growth factor 1)
- AGER (advanced glycosylation end-product specific receptor)
